Relations of Homo sapiens TCEAL7 in MSigDB transcription factor motif sets, through Pathway Commons

TCEAL7 has its expression controlled by FOXL1; FOXO4; GFI1; HLF; MEF2A; MYC; MYOD1; PDX1; PITX2; POU2F1; SREBF1; TCF3; ZHX2.